miR-1007-3p
Drosophila melanogaster, TargetScan Fly 7.2

Method: predicted from conserved seed matches in 3' UTRs; 8mer sites are usually the strongest, then 7mer-m8 and 7mer-A1

Predicted targets whose best site is 7mer-a1 (41):
Osi15 mirr CG11030 CG33090 mub dpr8 CG42260 InR CG15312 CG42354 CG31522 CG18011 fipi CG42747 Pli Pak3 unc-104 CG42450 CCKLR-17D1 Hs3st-B ssx Pbgs Trf2 wit CG31191
CG46321 ChAT CG13743 CG4511 Tbh Optix orb Sap47 mbf1 Hsepi CG42323 CG2321 sca atos CG12912 CG15431

Predicted targets whose best site is 7mer-m8 (51):
- AGO1 (Argonaute-1)
- aop (anterior open)
- bgm (bubblegum)
- bves (bves)
- CG10953 (uncharacterized protein)
- CG11414 (uncharacterized protein)
- CG12320 (uncharacterized protein)
- CG12983 (uncharacterized protein)
- CG14322 (uncharacterized protein)
- CG15643 (uncharacterized protein)
- CG15760 (uncharacterized protein)
- CG30419 (uncharacterized protein)
- CG32333 (uncharacterized protein)
- CG33981 (uncharacterized protein)
- CG3556 (uncharacterized protein)
- CG3679 (uncharacterized protein)
- CG45544 (uncharacterized protein)
- CG5321 (uncharacterized protein)
- CG6044 (uncharacterized protein)
- CG6329 (uncharacterized protein)
- CG6685 (uncharacterized protein)
- CG9727 (uncharacterized protein)
- cno (canoe)
- comm2 (comm2)
- CycD (Cyclin D)
- Dh31-R (Diuretic hormone 31 Receptor)
- Dll (Distal-less)
- dtn (detonator)
- Eaat1 (Excitatory amino acid transporter 1)
- ec (echinus)
- Elk (Eag-like K[+] channel)
- Ggamma30A (G protein gamma subunit 30A)
- Glg1 (Golgi complex-localized glycoprotein 1)
- Hipk (Homeodomain interacting protein kinase)
- inc (insomniac)
- Myd88 (Myd88)
- nAChRalpha5 (nicotinic Acetylcholine Receptor alpha5)
- Pdp1 (PAR-domain protein 1)
- Pka-C1 (Protein kinase, cAMP-dependent, catalytic subunit 1)
- Prp5 (pre-mRNA processing factor 5)
- Reg-5 (Rhythmically expressed gene 5)
- RhoGAP71E (Rho GTPase activating protein at 71E)
- ro (rough)
- Rsph4a (Radial spoke head protein 4a)
- Samuel (SAM-motif ubiquitously expressed punctatedly localized protein)
- Sema2b (Semaphorin 2b)
- Slob (Slowpoke binding protein)
- sm (smooth)
- TTLL15 (Tubulin tyrosine ligase-like 15)
- Ypel (Yippee-like)
- Zdhhc8 (Zinc finger DHHC-type containing 8)

Predicted targets whose best site is 8mer (33):
Nulp1, CG17816, Rb97D, beat-Ic, Liprin-gamma, nAChRalpha1, CG1233, kairos, Dbp45A, Rh7, ifc, Grip163, Drak, ttv, M6, CycG, fs(1)K10, CG15922, Srr, Pka-R2, larp, smog, mthl14, DopEcR, Glut4EF,
CG42541, CG4612, CG17841, Mur2B, by, Khc-73, CG31638, Epac
